InterPro Predicted Protein Domain Annotations
Organism: Homo sapiens
Source: Harmonizome
Protein domains predicted for gene products based on sequence similarity to known domain signatures

USP4 (Ubiquitin carboxyl-terminal hydrolase USP)
MGP (Matrix Gla protein)
SAP30BP (SAP30-binding protein)
NHEJ1, XRCC4 (DNA double-strand break repair and VJ recombination XRCC4, N-terminal)
SLC12A1, SLC12A2, SLC12A3 (Amino acid permease, N-terminal)
MCHR1, MCHR2 (Melanin-concentrating hormone receptor)
GADD45A, GADD45B, GADD45G (Growth arrest and DNA damage-inducible protein GADD45)
HNRNPF, HNRNPH1, HNRNPH2 (Zinc finger, CHHC-type)
CDC6 (Cell division protein Cdc6/18)
RRN3 (RNA polymerase I specific transcription initiation factor RRN3)
HAUS6 (HAUS augmin-like complex subunit 6)
POLR3G, POLR3GL (DNA-directed RNA polymerase III, subunit Rpc31)
NCBP1 (MIF4G-like, type 2)
TBCC (Tubulin-specific chaperone C)
RPL11 (Ribosomal protein L5 domain)
OTX2 (Transcription factor Otx2)
IL15 (Interleukin-15, mammal)
TMEM240 (TMEM240 family)
DHODH, DPYD (Dihydroorotate dehydrogenase, class 1/ 2)
PRDM5 (PR-domain zinc finger protein PRDM5)
ENO1, ENO2, ENO3 (Enolase, C-terminal)
LYZL4 (Lysozyme-like protein 4)
TAS2R4 (Taste receptor type 2 member 4)
RPL19 (Ribosomal protein L19/L19e, domain 1)
HLCS (Biotin protein ligase, C-terminal)
RPL4 (Ribosomal protein L4/L1e, eukaryotic/archaeal, conserved site)
SERTAD4 (SERTA domain-containing protein 4)
AIFM3, RFESD, UQCRFS1 (Rieske [2Fe-2S] iron-sulphur domain)
SYN1, SYN2, SYN3 (Synapsin, pre-ATP-grasp domain)
POLR2I, POLR3K (DNA-directed RNA polymerase, M/15kDa subunit)
